Organism: Macaca mulatta
Source: Gene Ontology annotations
Aspect: biological process
Evidence codes: IBA biological aspect of ancestor; IEA electronic annotation; ISS sequence or structural similarity

Genes annotated directly (8):
- AJM1 (apical junction component 1 homolog): involved in, IBA; IEA
- CXADR (CXADR Ig-like cell adhesion molecule): involved in, ISS
- GJA1 (gap junction protein alpha 1): involved in, IEA
- PRKCI (protein kinase C iota): involved in, IEA
- SMAD3 (SMAD family member 3): involved in, IEA
- TGFB1 (transforming growth factor beta 1): involved in, IEA; ISS
- TGFB2 (transforming growth factor beta 2): involved in, IEA; ISS
- TGFB3 (transforming growth factor beta 3): involved in, IEA; ISS

Genes annotated directly: involved in, IBA (5):
LIMS2 LIMS1 TJP2 TJP1 TJP3

Further genes annotated to more specific terms (123):
A0A5F7Z9Q7, ACTB, ACTG1, ADAM10, AFDN, CAMSAP3, CD177, CD9, CDC45, CDH1, CDH10, CDH11, CDH12, CDH13, CDH15, CDH17, CDH18, CDH19, CDH2, CDH20, CDH22, CDH24, CDH26, CDH3, CDH4,
CDH5, CDH6, CDH7, CDH8, CDH9, CLDN1, CLDN10, CLDN11, CLDN14, CLDN15, CLDN16, CLDN18, CLDN19, CLDN20, CLDN22, CLDN23, CLDN24, CLDN25, CLDN3, CLDN4, CLDN6, CLDN7, CLDN8, CNTNAP1, CRB3,
CSF1R, CSK, CTNNB1, DLG1, DSC1, DSG2, DSG3, DSP, ECT2, EPHA4, ESAM, F2R, F2RL1, F6Z8S4, FBF1, FERMT2, FLCN, FLOT1, FRMPD2, FSCN1, GJA5, GJB2, GJB6, GJC1, GJD3,
GRHL2, HIPK1, ILDR1, INAVA, JAM3, JUP, KIAA1614, KIFC3, KIRREL1, LSR, MARVELD2, MARVELD3, MPDZ, MPP7, MTSS1, NPHS1, NR1H4, OCEL1, OCLN, PAK2, PARD6A, PARD6B, PARD6G, PATJ, PECAM1,
PKN2, PKP1, PKP2, PKP3, PKP4, PLEC, PLEKHA7, POF1B, PRKCA, PTPRO, RAB13, RAMP2, RHOA, SMAD7, SNAI2, TBCD, TLN1, TLN2, TRPV4, UGT8, VCL, WDR1, WHRN

GO term: cell-cell junction organization
A process that is carried out at the cellular level which results in the assembly, arrangement of constituent parts, or disassembly of a cell-cell junction. A cell-cell junction is a specialized region of connection between two cells.
Identifier: GO:0045216
Synonyms: cell-cell junction assembly and maintenance; cell-cell junction organisation; intercellular junction assembly and maintenance
Parent terms: is a cell junction organization
Child terms with annotated genes: desmosome organization (11); cell-cell junction assembly (97); adherens junction organization (43); cell-cell junction maintenance (23); tight junction organization (45); cell-cell junction disassembly (1)
